Set: positive regulation by symbiont of host immune response
Species: Homo sapiens
Database: Harmonizome dataset GO Biological Process Annotations
Description: Any process in which an organism activates, maintains or increases the frequency, rate or extent of the immune response of the host organism; the immune response is any immune system process that functions in the calibrated response of an organism to a potential internal or invasive threat. The host is defined as the larger of the organisms involved in a symbiotic interaction. (Gene Ontology, GO_0052556)
Link: http://amigo.geneontology.org/amigo/term/GO:0052556
Set type: biological process
Association: gene-biological process associations from curated gene annotations
Measurement: association by literature curation

Genes (1):
TLR2
